# juvenile polyposis-hereditary hemorrhagic telangiectasia syndrome

Organism: Rattus norvegicus
Source: Alliance of Genome Resources disease annotations
Evidence codes: IEA electronic annotation

A syndrome characterized by hamartomatous polyps in the gastrointestinal tract, telangiectases of the skin, and oral and nasal mucosa, epistaxis, and arteriovenous malformations of the lungs, liver, brain, and gastrointestinal tract that has material basis in heterozygous mutation in the SMAD4 gene on chromosome 18q21.2.

Associated genes (1):
- Smad4 (SMAD family member 4): implicated via orthology, IEA based on SMAD4 (Hsa)

Identifier: DOID:0111543
Synonyms: generalized juvenile polyposis with pulmonary arteriovenous malformation; hereditary hemorrhagic telangiectasia with juvenile polyposis coli; JP/HHT SYNDROME; JP-HHT; JPHHT Syndrome; JPHT
Parent terms: is a juvenile polyposis syndrome; is a hereditary hemorrhagic telangiectasia
